Phenotype: resistance to chemicals: increased (acadesine)
Species: Saccharomyces cerevisiae S288C
Database: Saccharomyces Genome Database phenotype annotations
Parent terms: is a resistance to chemicals: increased

Genes whose perturbation gives this phenotype (1):
- NRT1 (nicotinamide riboside transporter): null, classical genetics, phenotype was assayed in a quadruple ade16 ade17 ade8 his1 mutant to prevent detoxification of acade PMID:24778186
